Respiratory system_CT1_bronchial smooth muscle cell
Homo sapiens, Harmonizome dataset HuBMAP ASCT+B Annotations

Link: http://purl.obolibrary.org/obo/CL_0002598
Set type: cell type
Association: gene-cell type associations from curated genetic association studies
Measurement: association by various assays and literature curation

Genes (11):
ACTA2, DCN, PLN, SACK1D, COL1A2, CNN1, DES, MFAP4, MYH11, LGR6, TAGLN
